Organism: Homo sapiens
Source: Enrichr library DisGeNET
Set type: genes associated with a disease
Resource: https://www.disgenet.org

Genes (30):
ALPL, CCL16, CCL2, CCL24, CCR3, CD1A, CD68, CPA3, CPA4, CXCR2, DNASE1L3, EPX, FEV, HTR2A, IL11, IL13, IL17A, IL1B, IL25, IL33, IL4, IL5, LTC4S, MYDGF, P2RY12,
PIN1, RNASE2, STAT4, TMPRSS11D, TXN

Set: Pulmonary Eosinophilia
